Organism: Mus musculus (genes given as human orthologs)
Source: Harmonizome
observed phenotypes of transgenic mice collected from mouse phenotyping studies

abnormal activated sperm motility: AGTPBP1, AKAP4, PLA2G3, NECTIN2, SPAG9
  any anomaly in the type of sperm mobility that is observed in freshly ejaculated sperm and is thought to help propel the sperm through the female reproductive tract to the oviduct; normally, the flagellum of an activated sperm generates a symmetrical, lower amplitude waveform that drives the sperm in a relatively straight line (Mammalian Phenotype Ontology, MP_0009279)
abnormal umami taste sensitivity: GNAT3, POU2F3, TAS1R1, TAS1R3, TRPM5
  changes in the ability to perceive a particular flavor or suggestion of something umami (savory) by the chemoreceptors of the gustatory system (Mammalian Phenotype Ontology, MP_0004213)
abnormal hair follicle matrix region morphology: BMAL1, CDC42, KRT17
  any structural anomaly of the bulb region adjacent to the dermal papilla that contains rapidly proliferating matrix cells that give rise to the various cell lineages of the hair shaft and inner root sheath (Mammalian Phenotype Ontology, MP_0010686)
abnormal kidney collecting duct number: ILK, ITGA3
  anomaly in the number of any of the kidney ducts that collect urine from the distal convoluted tubules, merge and become larger as they descend from the renal cortex into the medulla, and respond to vasopressin and aldosterone to regulate water, electrolyte and acid-base balance (Mammalian Phenotype Ontology, MP_0011845)
abnormal neopterin level: PTS, SPR
  anomaly in the concentration of a pteridine derivative, which is present in body fluids and is a precursor in the biosynthesis of biopterin; elevated levels result from immune activation, malignant disease, allograft rejection, and viral infection (Mammalian Phenotype Ontology, MP_0005321)
adrenal medulla hyperplasia: CDKN1B, VAV2
  overdevelopment or increased size of the inner portion of the adrenal gland that consists mainly of chromaffin cells, usually due to an increase in the number of cells (Mammalian Phenotype Ontology, MP_0008301)
increased spinal cord size: AMBRA1, FKBP8, HOXB13, PSAP
  larger appearance of the spinal cord (Mammalian Phenotype Ontology, MP_0002809)
abnormal spinal cord ependymal layer morphology: NAPA, RFX4
  any structural anomaly of the cellular membrane that lines the central canal of the spinal cord (Mammalian Phenotype Ontology, MP_0010151)
increased urine microalbumin level: ACTN4, COL4A1, GSTK1, MAS1
decreased anti-insulin autoantibody level: ICOS, TLR7, TLR8
  reduced level of antibodies to insulin present in the sera (Mammalian Phenotype Ontology, MP_0002870)
abnormal pp cell morphology: AQP7, INSM1, NKX2-2, PDX1, SOX9, TLE3
  any structural anomaly of the polygonal pancreatic polypeptide producing cells in the islets of Langerhans in the pancreas (Mammalian Phenotype Ontology, MP_0009184)
decreased channel response intensity: CACNA1E, CACNA2D1, HCN2, KCNA5
  reduction in the value for changes in the degree of de- or hyperpolarization or number of action potentials in response to a specific stimulus recorded from ion channels (Mammalian Phenotype Ontology, MP_0003488)
abnormal thromboxane level: ALOX5, ALOX5AP, PTGIR, PTGIS, PTGS1, TBXA2R
  anomalous concentration in the body of any of several compounds, originally derived from prostaglandin precursors in platelets, that stimulate aggregation of platelets and constriction of blood vessels (Mammalian Phenotype Ontology, MP_0009818)
increased lymph node number: FOXC2
  greater than the normal number of lymph nodes (Mammalian Phenotype Ontology, MP_0002218)
abnormal nerve fiber response intensity: CACNA1A, KCNJ11, TACR1
  any change in the value for changes in the degree of de- or hyperpolarization or number of action potentials in response to a specific stimulus recorded in a single or several nerve fiber(s) (Mammalian Phenotype Ontology, MP_0003479)
hypochromic macrocytic anemia: POLG
  hemoglobin deficiency resulting from a reduction in the concentration of hemoglobin in red cells, where the erythrocyte corpuscular volume is larger than normal (Mammalian Phenotype Ontology, MP_0008389)
increased thyroid carcinoma incidence: MEN1, PRLR, PTEN, RB1, SPTBN1, THRB
  greater than the expected number of a malignant epithelial neoplasms of the thyroid gland, occurring in a specific population in a given time period (Mammalian Phenotype Ontology, MP_0010346)
increased extremity angiosarcoma incidence: TSC2
  higher than normal incidence of malignant neoplasm of soft tissues; thought to arise from endothelial cells of blood vessels (Mammalian Phenotype Ontology, MP_0002049)
increased circulating interferon-alpha level: ADAR, GPR183, PRF1, USP21
  increase in the amount in the blood of one of the type I interferons produced by peripheral blood leukocytes or lymphoblastoid cells that has antiviral activity and activates natural killer cells and B cells (Mammalian Phenotype Ontology, MP_0008573)
absent pulmonary neuroendocrine bodies: ASCL1
  absence of the corpuscular, organoid structures composed of PNECs, found as distinctive innervated clusters only within intrapulmonary airways, where they appear concentrated at airway branch points; NEBs reach from the basement membrane to the airway lumen and are thought to function as oxygen sensors (Mammalian Phenotype Ontology, MP_0010921)
abnormal t cell receptor delta chain v(d)j recombination: LAT, PRKDC, RNF168
  any anomaly in the process by which V, D, and J segments of the T cell receptor delta chain are recombined (Mammalian Phenotype Ontology, MP_0008759)
ear lobe hypoplasia: TBX1
abnormal spinal cord central canal morphology: CITED2, NAPA, RAB23
  any structural anomaly of the ependyma-lined lumen of the spinal cord that is filled with cerebrospinal fluid; it is patent with the ventricular system of the brain and frequently becomes occluded in aging adults (Mammalian Phenotype Ontology, MP_0009688)
abnormal spleen development: SLC40A1, TCF21, TLX1, TWSG1, WT1
  aberrant formation or incomplete differentiation of the organ that filters blood and stores red corpuscles and platelets (Mammalian Phenotype Ontology, MP_0009323)
abnormal kidney medulla development: CDKN1C, RET
  anomaly in the differentiation of the inner portion of the kidney consisting of the renal pyramids (Mammalian Phenotype Ontology, MP_0003613)
decreased rhombomere 3 size: EGR2, HOXA2, ZIC2
  reduced size of the third transiently divided segment of the developing rhombencephalon; rhombomeres are lineage restricted, express different genes from one another, and adopt different developmental fates; rhombomeres are numbered in caudal to rostral order (Mammalian Phenotype Ontology, MP_0012793)
abnormal oval cell morphology: ENTPD5, IFT88
  any structural anomaly of adult liver-specific stem cells; a blast-like cell capable of self renewal and multipotent differentiation, the oval cell is capable of differentiating into mature hepatocytes or cholangiocytes (Mammalian Phenotype Ontology, MP_0010040)
increased activity of parathyroid: GC, IL6ST, PKD1, VDR, XDH
early sexual maturation: CHST8, CYP7B1, LHCGR, NR0B2, SLC14A1
abnormal circulating unsaturated transferrin level: CCKBR, CP, GAST, SLC40A1
  any anomaly in the concentration of transferrin that is not saturated (bound) with iron; this represents the reserve capacity of transferrin and is often measured by the Unsaturated Iron Binding Capacity (UIBC) test (Mammalian Phenotype Ontology, MP_0011895)

Collection: MPO Gene-Phenotype Associations
